GO0051491 positive regulation of filopodium assembly
Homo sapiens, miEAA, miRWalk GO mature

microRNAs (28):
hsa-miR-24-3p, hsa-miR-29a-3p, hsa-miR-324-3p, hsa-miR-186-5p, hsa-miR-17-5p, hsa-let-7b-5p, hsa-miR-324-5p, hsa-miR-320a-3p, hsa-miR-484, hsa-miR-423-3p, hsa-miR-181a-5p, hsa-miR-221-3p, hsa-miR-122-5p, hsa-miR-1-3p, hsa-miR-505-3p, hsa-miR-10a-5p, hsa-miR-26b-5p, hsa-miR-106b-5p, hsa-miR-375-3p, hsa-miR-335-5p, hsa-miR-7-5p, hsa-miR-124-3p, hsa-miR-92a-3p, hsa-miR-21-5p, hsa-miR-218-5p,
hsa-miR-197-3p, hsa-miR-331-3p, hsa-miR-18a-3p
